Organism: Homo sapiens
Source: DSigDB
Evidence: ChEMBL activity

Targets (1):
- NFE2L2 (NFE2 like bZIP transcription factor 2)

Compound: Go-Y022
